GO term: phagosome acidification
Species: Bos taurus
Database: Gene Ontology annotations
Description: Any process that reduces the pH of the phagosome, corresponding to an increase in hydrogen ion concentration.
Identifier: GO:0090383
Synonyms: phagosomal acidification
Parent terms: is a intracellular pH reduction; part of phagosome maturation
Aspect: biological process
Evidence codes: IEA electronic annotation; ISS sequence or structural similarity

Genes annotated directly (4):
- RAB7A (RAB7A, member RAS oncogene family): involved in, ISS
- RAB39A (RAB39A, member RAS oncogene family): involved in, IEA
- RAB38 (RAB38, member RAS oncogene family): involved in, IEA
- RAB20 (RAB20, member RAS oncogene family): involved in, IEA
